proton-transporting ATP synthase complex, catalytic core F(1) (GO:0045261)
Homo sapiens, miEAA, GO Annotations indirect mature

microRNAs (107):
hsa-let-7f-5p, hsa-miR-100-5p, hsa-miR-101-3p, hsa-miR-1228-3p, hsa-miR-1229-3p, hsa-miR-1233-5p, hsa-miR-125b-2-3p, hsa-miR-125b-5p, hsa-miR-128-3p, hsa-miR-1288-5p, hsa-miR-1292-3p, hsa-miR-1301-3p, hsa-miR-134-3p, hsa-miR-139-3p, hsa-miR-149-5p, hsa-miR-151a-5p, hsa-miR-16-5p, hsa-miR-17-5p, hsa-miR-182-5p, hsa-miR-1827, hsa-miR-18a-3p, hsa-miR-1910-3p, hsa-miR-193b-3p, hsa-miR-194-3p, hsa-miR-1972,
hsa-miR-216a-3p, hsa-miR-216a-5p, hsa-miR-218-5p, hsa-miR-219b-3p, hsa-miR-23a-3p, hsa-miR-23b-3p, hsa-miR-24-3p, hsa-miR-26a-5p, hsa-miR-302f, hsa-miR-30e-5p, hsa-miR-31-5p, hsa-miR-3123, hsa-miR-320a-3p, hsa-miR-320b, hsa-miR-324-3p, hsa-miR-324-5p, hsa-miR-331-3p, hsa-miR-339-3p, hsa-miR-340-3p, hsa-miR-3613-3p, hsa-miR-3681-3p, hsa-miR-3689d, hsa-miR-3714, hsa-miR-371a-5p, hsa-miR-371b-5p,
hsa-miR-372-5p, hsa-miR-373-5p, hsa-miR-377-5p, hsa-miR-383-3p, hsa-miR-3974, hsa-miR-423-5p, hsa-miR-4269, hsa-miR-4318, hsa-miR-4457, hsa-miR-4514, hsa-miR-4536-5p, hsa-miR-4537, hsa-miR-4640-5p, hsa-miR-4645-5p, hsa-miR-4648, hsa-miR-4649-3p, hsa-miR-4654, hsa-miR-4673, hsa-miR-4692, hsa-miR-4726-5p, hsa-miR-4755-3p, hsa-miR-4769-5p, hsa-miR-5091, hsa-miR-513b-5p, hsa-miR-548c-3p,
hsa-miR-5582-5p, hsa-miR-5583-3p, hsa-miR-5693, hsa-miR-6086, hsa-miR-6134, hsa-miR-615-3p, hsa-miR-616-5p, hsa-miR-624-3p, hsa-miR-629-3p, hsa-miR-6499-3p, hsa-miR-6508-3p, hsa-miR-6511a-5p, hsa-miR-6516-5p, hsa-miR-652-3p, hsa-miR-6715b-5p, hsa-miR-6778-5p, hsa-miR-6781-5p, hsa-miR-6827-3p, hsa-miR-6840-3p, hsa-miR-6851-5p, hsa-miR-6853-5p, hsa-miR-6870-3p, hsa-miR-6877-5p, hsa-miR-6880-5p, hsa-miR-6895-5p,
hsa-miR-744-5p, hsa-miR-7847-3p, hsa-miR-7977, hsa-miR-877-3p, hsa-miR-877-5p, hsa-miR-92a-3p, hsa-miR-93-5p
